nuclear mineralocorticoid receptor binding
Bos taurus, Gene Ontology annotations

Binding to a nuclear mineralocorticoid receptor.

Identifier: GO:0031962
Parent terms: is a nuclear receptor binding
Aspect: molecular function
Evidence codes: IEA electronic annotation

Genes annotated directly (1):
- SMAD3 (SMAD family member 3): enables, IEA
